# epididymis (part 3 of 3)

Organism: Mus musculus
Source: Alliance of Genome Resources curated wild-type expression
Aspect: anatomical structure

Genes expressed here, continued:
- Igfals: (TS28, knock-in reporter) PMID:24194600
- Mims2: (TS28, knock-in reporter) PMID:24194600
- Psme1: (TS28, knock-in reporter) PMID:24194600
- Ldhc: (TS28, RT-PCR)
- Inf2: (TS28, knock-in reporter) PMID:24194600
- Nampt (nicotinamide phosphoribosyltransferase): (TS28, knock-in reporter) PMID:24194600; (TS28, RNA in situ)
- Npsr1: (TS28, knock-in reporter) PMID:24194600
- Wnt11: (TS28, RT-PCR); (TS28, knock-in reporter) PMID:24194600
- Htr1d: (TS28, RT-PCR)
- Nepn (nephrocan): (TS28, knock-in reporter) PMID:24194600
- Krt5: (TS28, knock-in reporter) PMID:24194600
- Klk1b4: (TS28, RT-PCR)
- Saxo4: (TS28, knock-in reporter) PMID:24194600
- Esr1: (TS26, immunohistochemistry) PMID:37335379; (TS28, RT-PCR)
- Dyrk1a: (TS28, northern) PMID:11159515
- Ppp3r2: (TS28, knock-in reporter) PMID:24194600
- Cacna1c (calcium channel, voltage-dependent, L type, alpha 1C subunit): (TS28, RT-PCR)
- Stat1 (signal transducer and activator of transcription 1): (TS28, RT-PCR)
- Sugt1: (TS28, knock-in reporter) PMID:24194600
- Adcy3: (TS28, RT-PCR)
- Nt5e: (TS28, RT-PCR)
- Csf3r: (TS28, knock-in reporter) PMID:24194600
- Zc3hav1l: (TS28, knock-in reporter) PMID:24194600
- Ptn: (TS28, RT-PCR) PMID:9325176; (TS28, RT-PCR)
- Zrsr2: (TS28, RT-PCR)
- Cdh10: (TS28, knock-in reporter) PMID:24194600
- Mmp23: (TS28, knock-in reporter) PMID:24194600
- Hoxc9: (TS28, RT-PCR)
- Hoxa10: (TS28, RT-PCR)
- Poc1b: (TS28, knock-in reporter) PMID:24194600
- Msantd1 (Myb/SANT-like DNA-binding domain containing 1): (TS28, knock-in reporter) PMID:24194600
- Prss8: (TS28, knock-in reporter) PMID:24194600
- Gkn2 (gastrokine 2): (TS28, knock-in reporter) PMID:24194600
- Ncald: (TS28, knock-in reporter) PMID:24194600
- Arpc5l: (TS28, knock-in reporter) PMID:24194600
- Plcb1 (phospholipase C, beta 1): (TS28, RT-PCR)
- Ap1g1: (TS28, knock-in reporter) PMID:24194600
- Tex2 (testis expressed gene 2): (TS28, knock-in reporter) PMID:24194600
- Fscn1 (fascin actin-bundling protein 1): (TS28, knock-in reporter) PMID:24194600
- Chga: (TS28, RT-PCR)
- Foxo1 (forkhead box O1): (TS28, knock-in reporter) PMID:24194600
- Pkia: (TS28, RT-PCR)
- Wtip: (TS28, knock-in reporter) PMID:24194600
- Fpr1: (TS28, knock-in reporter) PMID:24194600
- Pnoc: (TS28, RT-PCR)
- Abi1: (TS28, RT-PCR)
- Raf1 (Raf1 proto-oncogene, serine/threonine kinase): (TS28, northern) PMID:1690378
- Ms4a1: (TS28, RT-PCR)
- Tmtc4: (TS28, knock-in reporter) PMID:24194600
- Bag1: (TS28, RT-PCR)
- Clcc1: (TS28, knock-in reporter) PMID:24194600
- Slc2a3: (TS28, RT-PCR)
- Cers5: (TS28, knock-in reporter) PMID:24194600
- Ywhah: (TS28, RT-PCR)
- Dvl3: (TS28, RT-PCR)
- Mapk15: (TS28, knock-in reporter) PMID:24194600
- Adh7: (TS28, RNA in situ) PMID:8892527
- Coq6: (TS28, knock-in reporter) PMID:24194600
- Cdk6: (TS28, knock-in reporter) PMID:24194600
- Zfp354a: (TS28, RT-PCR)
- Cxcr3 (C-X-C motif chemokine receptor 3): (TS28, RT-PCR)
- Ermp1: (TS28, knock-in reporter) PMID:24194600
- Notch3: (TS28, RT-PCR); (TS28, knock-in reporter) PMID:24194600
- Ccnb1: (TS28, RT-PCR)
- Cdan1: (TS28, knock-in reporter) PMID:24194600
- F13a1: (TS28, knock-in reporter) PMID:24194600
- Gjb4: (TS28, knock-in reporter) PMID:24194600
- Igf2: (TS28, RT-PCR)
- Lfng: (TS23, RNA in situ) PMID:18801836
- Idh2: (TS28, RT-PCR)
- Tmprss13: (TS28, RT-PCR)
- Fgf9 (fibroblast growth factor 9): (TS28, RT-PCR)
- Adamts9: (TS28, knock-in reporter) PMID:24194600
- Bid: (TS28, RT-PCR)
- Fjx1: (TS28, knock-in reporter) PMID:24194600
- Araf: (TS28, northern) PMID:1690378
- C3ar1: (TS28, knock-in reporter) PMID:24194600
- Klhl10: (TS28, knock-in reporter) PMID:24194600
- Ankrd1: (TS28, knock-in reporter) PMID:24194600
- Aldh1a2: (TS26, RNA in situ) PMID:9106168
- Clrn1: (TS28, knock-in reporter) PMID:24194600
- Egfl8: (TS28, knock-in reporter) PMID:24194600
- Ptk2: (TS28, RT-PCR)
- Ache: (TS28, RT-PCR)
- Lrat: (TS28, knock-in reporter) PMID:24194600
- Wnt1: (TS28, RT-PCR); (TS28, knock-in reporter) PMID:24194600
- Cops7a: (TS28, knock-in reporter) PMID:24194600
- Trim71: (TS28, knock-in reporter) PMID:24194600
- Ror2: (TS28, immunohistochemistry) PMID:24753105; (TS27, immunohistochemistry) PMID:24753105
- Kif26b: (TS28, knock-in reporter) PMID:24194600
- Med24: (TS28, northern) PMID:12093747
- Fgfr1: (TS28, RT-PCR)
- Ubxn2a: (TS28, knock-in reporter) PMID:24194600
- Mylip (myosin regulatory light chain interacting protein): (TS28, knock-in reporter) PMID:24194600
- Gria2: (TS28, RT-PCR)
- Laptm4a: (TS28, RT-PCR)
- Semg1: (TS28, knock-in reporter) PMID:24194600
- Rbm4b: (TS28, knock-in reporter) PMID:24194600
- Sox8: (TS28, RT-PCR)
- Gnb1: (TS28, RT-PCR)
- Parp11: (TS28, knock-in reporter) PMID:24194600
- Folr1: (TS28, knock-in reporter) PMID:24194600
- Cfap68: (TS28, knock-in reporter) PMID:24194600
- Ankfy1: (TS28, knock-in reporter) PMID:24194600
- Cdk5: (TS28, RT-PCR)
- Grid1: (TS28, RT-PCR)
- Ivl (involucrin): (TS28, knock-in reporter) PMID:24194600
- Slc75a1: (TS28, knock-in reporter) PMID:24194600
- Defb19: (TS27, RNA in situ) PMID:12128228
- Rai1: (TS28, knock-in reporter) PMID:17517686
- Cd248: (TS28, knock-in reporter) PMID:24194600
- 2510002D24Rik: (TS28, knock-in reporter) PMID:24194600
- Cpa6: (TS28, RT-PCR) PMID:15950771
- Inhba (inhibin beta-A): (TS25, RNA in situ) PMID:17592132; (TS26, RNA in situ) PMID:17592132
- Cilk1: (TS28, knock-in reporter) PMID:24194600
- Adgre5: (TS28, RT-PCR)
- Ctsc (cathepsin C): (TS28, RT-PCR)
- Prkcz: (TS28, RT-PCR)
- Plpp6: (TS28, knock-in reporter) PMID:24194600
- Plekha8: (TS28, knock-in reporter) PMID:24194600
- Nadsyn1: (TS28, knock-in reporter) PMID:24194600
- Prpf18: (TS28, knock-in reporter) PMID:24194600
- Enho: (TS28, knock-in reporter) PMID:24194600
- Sdha: (TS28, knock-in reporter) PMID:24194600
- C1ra: (TS28, knock-in reporter) PMID:24194600
- Dram2: (TS28, knock-in reporter) PMID:24194600
- Aoc1l1: (TS28, knock-in reporter) PMID:24194600
- Lef1: (TS28, knock-in reporter) PMID:24194600
- Tm4sf4: (TS28, knock-in reporter) PMID:24194600
- Borcs6 (BLOC-1 related complex subunit 6): (TS28, knock-in reporter) PMID:24194600
- Xpnpep3: (TS28, knock-in reporter) PMID:24194600
- Bcl2l10: (TS28, RT-PCR) PMID:19439730
- Ly6k: (TS28, RT-PCR) PMID:20920470
- Casp4: (TS28, knock-in reporter) PMID:24194600
- Rabl2 (RAB, member RAS oncogene family-like 2): (TS28, knock-in reporter) PMID:24194600
- Tnfrsf18: (TS28, knock-in reporter) PMID:24194600
- Nemf: (TS28, knock-in reporter) PMID:24194600
- Penk (preproenkephalin): (TS28, knock-in reporter) PMID:24194600; (TS28, RT-PCR)
- Sned1: (TS28, northern) PMID:15162516
- Ptpn5: (TS28, knock-in reporter) PMID:24194600
- Ylpm1: (TS28, knock-in reporter) PMID:24194600
- Calcb: (TS28, knock-in reporter) PMID:24194600
- Srd5a3: (TS28, knock-in reporter) PMID:24194600
- Capn7: (TS28, RT-PCR)
- Adgrf4: (TS28, RT-PCR) PMID:22837050
- Izumo1r: (TS28, knock-in reporter) PMID:24194600
- Lcn10: (TS28, knock-in reporter) PMID:24194600
- Tmem256: (TS28, knock-in reporter) PMID:24194600
- Frrs1l: (TS28, knock-in reporter) PMID:27236917
- Med11: (TS28, knock-in reporter) PMID:24194600
- Rasd1: (TS28, knock-in reporter) PMID:24194600
- Gad1: (TS28, RT-PCR)
- Mtnr1b (melatonin receptor 1B): (TS28, knock-in reporter) PMID:24194600
- Cript: (TS28, knock-in reporter) PMID:24194600
- Cdh26: (TS28, knock-in reporter) PMID:24194600
- Elmo3: (TS28, knock-in reporter) PMID:24194600
- Lancl2: (TS28, knock-in reporter) PMID:24194600
- Spink1: (TS25, knock-in reporter) PMID:18386042
- Slc35g1 (solute carrier family 35, member G1): (TS28, knock-in reporter) PMID:24194600
- Hbb-bh2: (TS28, knock-in reporter) PMID:24194600
- Caskin2: (TS28, knock-in reporter) PMID:24194600
- Notch4: (TS28, RT-PCR)
- Myl6: (TS28, RT-PCR)
- Tagln: (TS24, RNA in situ)
- 1700037C18Rik: (TS28, knock-in reporter) PMID:24194600
- Pla2g2c: (TS28, RT-PCR)
- Dnajc7: (TS28, knock-in reporter) PMID:24194600
- Myo3b: (TS28, knock-in reporter) PMID:24194600
- Btg2: (TS28, knock-in reporter) PMID:24194600
- Prkab1: (TS28, knock-in reporter) PMID:24194600
- Arglu1: (TS28, RT-PCR) PMID:30698747
- Hoxc10: (TS28, RT-PCR)
- Psmf1: (TS28, knock-in reporter) PMID:24194600
- Pigh: (TS28, knock-in reporter) PMID:24194600
- Rrp8: (TS28, knock-in reporter) PMID:24194600
- Ints10: (TS28, knock-in reporter) PMID:24194600
- Ltbr: (TS28, RT-PCR)
- Cygb: (TS28, knock-in reporter) PMID:24194600
- Zfp157 (zinc finger protein 157): (TS24, knock-in reporter) PMID:23315963
- Myf5: (TS28, RT-PCR)
- Kif1b: (TS28, knock-in reporter) PMID:24194600
- Tyw1: (TS28, knock-in reporter) PMID:24194600
- Mcrs1: (TS28, knock-in reporter) PMID:24194600
- Egf: (TS28, RT-PCR)
- Arid3a: (TS28, knock-in reporter) PMID:24194600
- Abca8b: (TS28, knock-in reporter) PMID:24194600
- Epb41: (TS28, knock-in reporter) PMID:24194600
- Sfxn5: (TS28, knock-in reporter) PMID:24194600
- Rasa1: (TS28, knock-in reporter) PMID:24194600
- Foxo3 (forkhead box O3): (TS28, knock-in reporter) PMID:24194600
- Cxcl12: (TS28, knock-in reporter) PMID:24194600; (TS28, RT-PCR)
- Panx1 (pannexin 1): (TS28, knock-in reporter) PMID:24194600
- Dusp13b: (TS28, knock-in reporter) PMID:24194600
- Ackr5: (TS28, knock-in reporter) PMID:24194600
- Fzd1: (TS28, RT-PCR)
- Scart2: (TS28, knock-in reporter) PMID:24194600
- Catsper3: (TS28, knock-in reporter) PMID:24194600
- Uts2b (urotensin 2B): (TS28, knock-in reporter) PMID:24194600
- Peli1: (TS28, knock-in reporter) PMID:24194600
- Slc26a2: (TS28, RT-PCR)
- Fbxo44: (TS28, knock-in reporter) PMID:24194600
- Stx3: (TS28, knock-in reporter) PMID:24194600
- Fzd8: (TS28, RT-PCR)
- Ntf3: (TS27, western) PMID:10491653; (TS27, immunohistochemistry) PMID:10491653; 1 more
- Wfdc3: (TS28, RT-PCR) PMID:12909348
- Fzd4: (TS28, knock-in reporter) PMID:24194600
- Abcg1: (TS28, RT-PCR)
- Timp3: (TS28, knock-in reporter) PMID:24194600; (TS28, northern) PMID:9285822
- Tpp1: (TS28, RT-PCR)
- Cst9: (TS28, knock-in reporter) PMID:24194600
- Gdf2: (TS28, knock-in reporter) PMID:24194600
- Sumo1 (small ubiquitin-like modifier 1): (TS28, knock-in reporter) PMID:24194600
- Timp2: (TS28, northern) PMID:9285822
- Mme: (TS28, RT-PCR)
- Foxn1: (TS28, knock-in reporter) PMID:24194600
- Actl7b: (TS28, knock-in reporter) PMID:24194600
- Eif4ebp3: (TS28, knock-in reporter) PMID:24194600
- Fam120b: (TS28, knock-in reporter) PMID:24194600
- Sgta: (TS28, knock-in reporter) PMID:24194600
- Ikzf3: (TS28, knock-in reporter) PMID:24194600
- Zfp36: (TS28, RT-PCR)
- Ptk7: (TS28, northern) PMID:15019986
- Adamts15: (TS28, knock-in reporter) PMID:24194600
- Prf1: (TS28, knock-in reporter) PMID:24194600
- Tmed10: (TS28, knock-in reporter) PMID:24194600
- Axl: (TS28, RT-PCR)
- Mrps25: (TS28, knock-in reporter) PMID:24194600
- Lats2: (TS28, RT-PCR)
- Gria4: (TS28, RT-PCR)
- Mlc1: (TS28, knock-in reporter) PMID:24194600
- Gpr151 (G protein-coupled receptor 151): (TS28, RT-PCR)
- Dnajc16: (TS28, knock-in reporter) PMID:24194600
- Rnf31 (ring finger protein 31): (TS28, knock-in reporter) PMID:24194600
- Ptpn4 (protein tyrosine phosphatase, non-receptor type 4): (TS28, RT-PCR) PMID:19107198
- Drd1: (TS28, RT-PCR)
- Loxl4 (lysyl oxidase-like 4): (TS28, knock-in reporter) PMID:24194600
- Htr2b: (TS28, RT-PCR)
- Dach1: (TS28, knock-in reporter) PMID:24194600
- Ube2c (ubiquitin-conjugating enzyme E2C): (TS28, knock-in reporter) PMID:24194600
- Slc1a2: (TS28, RT-PCR)
- Rbl2: (TS28, knock-in reporter) PMID:24194600
- Tmem222: (TS28, knock-in reporter) PMID:24194600
- Lst1: (TS28, knock-in reporter) PMID:24194600
- Zfp346: (TS28, knock-in reporter) PMID:24194600
- Mnat1: (TS28, RT-PCR)
- Dnaja4: (TS28, knock-in reporter) PMID:24194600
- Pgr: (TS26, immunohistochemistry) PMID:37335379
- Ilk: (TS28, knock-in reporter) PMID:24194600; (TS28, RT-PCR)
- Deup1: (TS28, knock-in reporter) PMID:24194600
- Ppp4r2 (protein phosphatase 4, regulatory subunit 2): (TS28, knock-in reporter) PMID:24194600
- Usp22: (TS28, RNA in situ) PMID:16378762
- Ranbp10: (TS28, knock-in reporter) PMID:24194600
- Ager: (TS28, RT-PCR)
- Cd22: (TS28, RT-PCR); (TS28, knock-in reporter) PMID:24194600
- Nr2c2: (TS28, RT-PCR)
- Dhx29: (TS28, knock-in reporter) PMID:24194600
- mt-Nd3: (TS28, RT-PCR)
- Neil1: (TS28, knock-in reporter) PMID:24194600
- Cdc50b: (TS28, knock-in reporter) PMID:24194600
- Nsun5: (TS28, knock-in reporter) PMID:24194600
- Fadd: (TS28, RT-PCR)
- Sox30 (SRY (sex determining region Y)-box 30): (TS28, RT-PCR) PMID:24810894
- Jun (Jun proto-oncogene, AP-1 transcription factor subunit): (TS28, RT-PCR)
- Il13: (TS28, knock-in reporter) PMID:24194600
- Lum: (TS28, knock-in reporter) PMID:24194600
- Snx15: (TS28, knock-in reporter) PMID:24194600
- Jak1: (TS28, RT-PCR)
- Tubb2a: (TS28, RT-PCR)
- Grik5: (TS28, RT-PCR)
- Mettl16: (TS28, knock-in reporter) PMID:24194600
- Mtmr2: (TS28, RT-PCR)
- Rdx: (TS28, knock-in reporter) PMID:24194600
- Toe1: (TS28, knock-in reporter) PMID:24194600
- Herpud2: (TS28, knock-in reporter) PMID:24194600
- Ube2g1 (ubiquitin-conjugating enzyme E2G 1): (TS28, knock-in reporter) PMID:24194600
- Srp9: (TS28, knock-in reporter) PMID:24194600
- Tac2: (TS28, RT-PCR)
- Ccl27a: (TS28, knock-in reporter) PMID:24194600
- Limk1: (TS28, RT-PCR)
- Ocln (occludin): (TS26, immunohistochemistry) PMID:26729464; (TS28, immunohistochemistry) PMID:26729464; 1 more
- Socs1 (suppressor of cytokine signaling 1): (TS28, knock-in reporter) PMID:24194600
- Prkcsh: (TS28, knock-in reporter) PMID:24194600
- Prnp: (TS28, RNA in situ)
- Cnga3: (TS28, knock-in reporter) PMID:24194600
- Igflr1: (TS28, knock-in reporter) PMID:24194600
- Mtcp1: (TS28, RT-PCR)
- Nfil3: (TS28, knock-in reporter) PMID:24194600
- AU021092: (TS28, knock-in reporter) PMID:24194600
- B4gat1: (TS28, knock-in reporter) PMID:24194600
- Fpgs: (TS28, RT-PCR)
- Dkk1: (TS26, RT-PCR) PMID:26934381
- Acta2: (TS27, immunohistochemistry) PMID:10491653
- Bach1: (TS28, knock-in reporter) PMID:24194600
- Rgl2: (TS28, RT-PCR)
- Slc23a3: (TS28, RT-PCR)
- Chuk: (TS28, RT-PCR)
- Tmem248: (TS28, knock-in reporter) PMID:24194600
- Cfap161: (TS28, western) PMID:34172766
- Prune1: (TS28, knock-in reporter) PMID:24194600
- Cep126: (TS28, knock-in reporter) PMID:24194600
- Dad1: (TS28, RT-PCR)
- R3hdm1: (TS28, knock-in reporter) PMID:24194600
- Cacna2d3: (TS28, knock-in reporter) PMID:24194600; (TS28, RT-PCR)
- Grcc10: (TS28, knock-in reporter) PMID:24194600
- Hoxb6: (TS28, RT-PCR)
- Jak2: (TS28, RT-PCR)
- Igf1r: (TS28, RT-PCR)
- Wnt2b (wingless-type MMTV integration siteWNT): (TS28, knock-in reporter) PMID:24194600
- Zfp60: (TS28, knock-in reporter) PMID:24194600
- Cftr: (TS28, RT-PCR)
- Elavl1: (TS28, knock-in reporter) PMID:24194600
- Camk2b: (TS28, RT-PCR)
- Riiad1: (TS28, knock-in reporter) PMID:24194600
- Tfec: (TS28, knock-in reporter) PMID:24194600
- Gnpda2: (TS28, knock-in reporter) PMID:24194600
- Aym1: (TS28, RT-PCR) PMID:15531368
- Dnajb7: (TS28, knock-in reporter) PMID:24194600
- Crabp1: (TS28, knock-in reporter) PMID:24194600
- Dkk4: (TS28, knock-in reporter) PMID:24194600
- Higd2a: (TS28, knock-in reporter) PMID:24194600
- Ccdc92: (TS28, knock-in reporter) PMID:24194600
- Mea1: (TS28, RT-PCR)
- Psmc6: (TS28, knock-in reporter) PMID:24194600
- Parpbp: (TS28, knock-in reporter) PMID:24194600
- Cyb5d1: (TS28, knock-in reporter) PMID:24194600
- Klf9: (TS28, knock-in reporter) PMID:24194600
- Tnfsf10: (TS28, knock-in reporter) PMID:24194600
- Dnaaf2: (TS28, knock-in reporter) PMID:24194600
- Plat: (TS28, knock-in reporter) PMID:24194600
- Cybb: (TS28, RT-PCR)
- Gpt: (TS28, knock-in reporter) PMID:24194600
- Hspb1: (TS28, RT-PCR)
- Asic5: (TS28, knock-in reporter) PMID:24194600
- Ddt: (TS28, knock-in reporter) PMID:24194600
- Ggnbp1: (TS28, knock-in reporter) PMID:24194600
- Mrpl47: (TS28, knock-in reporter) PMID:24194600
- Fasl (Fas ligand): (TS28, RT-PCR)
- Adcy5: (TS28, RT-PCR)
- Spz1: (TS28, RNA in situ) PMID:11165476; (TS28, northern) PMID:11165476
- Rgs2: (TS28, RT-PCR)
- Pskh1: (TS28, knock-in reporter) PMID:24194600
- Ajap1: (TS28, knock-in reporter) PMID:24194600
- Igh-V7183: (TS28, RT-PCR)
- Toporsl: (TS28, knock-in reporter) PMID:24194600
- Dcps: (TS28, knock-in reporter) PMID:24194600
- Rab3gap2: (TS28, knock-in reporter) PMID:24194600
- Cer1: (TS28, RT-PCR)
- Cyren: (TS28, knock-in reporter) PMID:24194600
- Eef1akmt2: (TS28, knock-in reporter) PMID:24194600
- Jak3: (TS28, RT-PCR)
- Shc3: (TS28, RT-PCR)
- Bmi1: (TS28, knock-in reporter) PMID:24194600
- Slitrk1: (TS28, knock-in reporter) PMID:24194600
- Pygo2: (TS28, knock-in reporter) PMID:24194600
- Selenbp1: (TS28, knock-in reporter) PMID:24194600
- Cd200r4: (TS28, knock-in reporter) PMID:24194600
- Slc13a3: (TS28, knock-in reporter) PMID:24194600
- Hoxa7: (TS28, RT-PCR)
- Vsir (V-set immunoregulatory receptor): (TS28, knock-in reporter) PMID:24194600
- Slc41a1: (TS28, knock-in reporter) PMID:24194600
- Arf2: (TS28, knock-in reporter) PMID:24194600
- Rnase1: (TS28, RT-PCR)
- Plekha3: (TS28, knock-in reporter) PMID:24194600
- Tank: (TS28, RT-PCR)
- Gal: (TS28, knock-in reporter) PMID:24194600; (TS28, RT-PCR)
- Elof1: (TS28, knock-in reporter) PMID:24194600
- Cd79b: (TS28, RT-PCR)
- Myb: (TS28, knock-in reporter) PMID:24194600
- Gpbar1: (TS28, knock-in reporter) PMID:24194600
- Mcl1: (TS28, RT-PCR)
- Hspa5: (TS28, RT-PCR); (TS28, knock-in reporter) PMID:24194600
- Dnajc14: (TS28, knock-in reporter) PMID:24194600
- Gpsm3: (TS28, knock-in reporter) PMID:24194600
- Zswim5: (TS28, knock-in reporter) PMID:24194600
- Pramel17: (TS28, knock-in reporter) PMID:24194600
- Npr3: (TS28, knock-in reporter) PMID:24194600
- Slc17a9: (TS28, knock-in reporter) PMID:24194600
- Ffar1: (TS28, knock-in reporter) PMID:24194600
- Adgrf5: (TS28, RT-PCR) PMID:22837050
- Lrch1: (TS28, knock-in reporter) PMID:24194600
- Tox4 (TOX high mobility group box family member 4): (TS28, knock-in reporter) PMID:24194600
- Camta2: (TS28, knock-in reporter) PMID:24194600
- Ift88: (TS28, knock-in reporter) PMID:24194600
- Hoxc6: (TS28, RT-PCR)
- Acrv1: (TS28, RT-PCR)
- Plxna2: (TS27, RNA in situ) PMID:15661641
- Ccr2: (TS28, RT-PCR)
- Tmco6 (transmembrane and coiled-coil domains 6): (TS28, knock-in reporter) PMID:24194600
- Lepr: (TS28, RT-PCR)
- Dgcr2: (TS28, RT-PCR)
- Gkn1 (gastrokine 1): (TS28, knock-in reporter) PMID:24194600
- Pdx1: (TS28, RT-PCR)
- Ptpn20: (TS28, knock-in reporter) PMID:24194600
- Mrpl18: (TS28, knock-in reporter) PMID:24194600
- Dspp: (TS28, knock-in reporter) PMID:24194600
- Lyplal1: (TS28, knock-in reporter) PMID:24194600
- Xrcc1: (TS28, RT-PCR)
- Rexo4 (REX4, 3'-5' exonuclease): (TS28, knock-in reporter) PMID:24194600
- Tpgs2: (TS28, knock-in reporter) PMID:24194600
- Bola1: (TS28, knock-in reporter) PMID:24194600
- Palb2: (TS28, knock-in reporter) PMID:24194600
- Ncoa4: (TS28, western) PMID:20354146; (TS28, RT-PCR) PMID:20354146
- Dzank1 (double zinc ribbon and ankyrin repeat domains 1): (TS28, knock-in reporter) PMID:24194600
- Smoc2: (TS28, knock-in reporter) PMID:24194600
- Igh-8: (TS28, RT-PCR)
- Tcf21: (TS26, RNA in situ) PMID:9733105
- Slc38a11: (TS28, knock-in reporter) PMID:24194600
- Mturn: (TS28, knock-in reporter) PMID:24194600
- Tiparp: (TS28, knock-in reporter) PMID:24194600
- Ptger3: (TS28, RT-PCR)
- Gabra4: (TS28, RT-PCR)
- Ptgir: (TS28, RT-PCR)
- Efemp1: (TS28, knock-in reporter) PMID:24194600
- Adgrl3: (TS28, knock-in reporter) PMID:24194600
- Crbn: (TS28, knock-in reporter) PMID:24194600
- Bdkrb1: (TS28, RT-PCR)
- Nr1h3: (TS28, knock-in reporter) PMID:24194600
- Flt1: (TS28, RT-PCR)
- Wfdc2: (TS28, RT-PCR) PMID:12909348
- C9orf72 (C9orf72, member of C9orf72-SMCR8 complex): (TS28, knock-in reporter) PMID:24194600
- Cd47: (TS28, RT-PCR)
- Stat5b: (TS28, RT-PCR)
- Vamp8: (TS28, knock-in reporter) PMID:24194600
- Ccdc33: (TS28, knock-in reporter) PMID:24194600
- Amigo3: (TS28, knock-in reporter) PMID:24194600
- Pip5k1c: (TS28, knock-in reporter) PMID:24194600
- Cp: (TS28, knock-in reporter) PMID:24194600; (TS28, RT-PCR)
- Ccna2: (TS28, RT-PCR)
- Agpat1 (1-acylglycerol-3-phosphate O-acyltransferase 1): (TS28, knock-in reporter) PMID:24194600
- Slc38a12 (solute carrier family 38 member 12): (TS28, knock-in reporter) PMID:24194600
- Ceacam10: (TS28, western) PMID:15901639
- Eri3: (TS28, knock-in reporter) PMID:24194600
- Dct: (TS28, knock-in reporter) PMID:24194600
- Fastkd5: (TS28, knock-in reporter) PMID:24194600
- Rpsa: (TS28, RT-PCR)
- Ca12: (TS28, knock-in reporter) PMID:24194600
- Asb15: (TS28, knock-in reporter) PMID:24194600
- Prlr: (TS28, RT-PCR)
- Tmem106b: (TS28, knock-in reporter) PMID:24194600
- Sebox: (TS28, RT-PCR) PMID:22805237
- Hbb-bh1: (TS24, RNA in situ)
- Il18bp: (TS28, knock-in reporter) PMID:24194600
- Macir: (TS28, knock-in reporter) PMID:24194600
- Hsf2: (TS28, knock-in reporter) PMID:24194600
- Tgfbr1: (TS28, RT-PCR)
- Zscan21: (TS28, RNase protection) PMID:1284028
- Adamts5: (TS28, RT-PCR)
- Hnrnpc: (TS28, knock-in reporter) PMID:24194600
- P3h1: (TS28, knock-in reporter) PMID:24194600
- Jund: (TS28, RT-PCR)
- Klk4: (TS28, knock-in reporter) PMID:24194600
- F2rl1: (TS28, knock-in reporter) PMID:24194600
- Actg1: (TS28, knock-in reporter) PMID:24194600
- Mapre1: (TS28, RT-PCR)
- Cstdc2: (TS28, RT-PCR) PMID:18391548
- Map7: (TS28, immunohistochemistry) PMID:9745708
- Anxa5: (TS28, RT-PCR)
- Grk5: (TS28, RT-PCR); (TS28, knock-in reporter) PMID:24194600
- Spata6 (spermatogenesis associated 6): (TS28, knock-in reporter) PMID:24194600
- Spast: (TS28, knock-in reporter) PMID:24194600
- Adig: (TS28, knock-in reporter) PMID:24194600
- Nek2: (TS28, knock-in reporter) PMID:24194600
- Igfl3: (TS28, knock-in reporter) PMID:24194600
- Nek11: (TS28, knock-in reporter) PMID:24194600
- Dnajc2 (DnaJ heat shock protein family (Hsp40) member C2): (TS28, RT-PCR)
- Cacng4: (TS28, RT-PCR)
- Unc119b: (TS28, knock-in reporter) PMID:24194600
- Kcnj4: (TS28, RT-PCR)
- Ddx3x: (TS28, RT-PCR)
- Hdac10: (TS28, knock-in reporter) PMID:24194600
- Trac: (TS28, RT-PCR)
- Pi4ka: (TS28, knock-in reporter) PMID:24194600
- Gpx4: (TS28, knock-in reporter) PMID:24194600
- Ppm1g: (TS28, RT-PCR)
- Pum2: (TS28, knock-in reporter) PMID:24194600
- Gimap8: (TS28, knock-in reporter) PMID:24194600
- Tpsab1: (TS28, RT-PCR)
- Angptl4: (TS28, northern) PMID:10698685
- Wfdc1: (TS28, knock-in reporter) PMID:24194600
- Fosb: (TS28, knock-in reporter) PMID:24194600
- Akr1c14: (TS28, knock-in reporter) PMID:24194600
- Ptma: (TS28, knock-in reporter) PMID:24194600
- Hoxc8: (TS24, RNA in situ); (TS28, RT-PCR)
- Dbf4: (TS28, knock-in reporter) PMID:24194600
- Eef1a1: (TS28, RT-PCR)
- Lrrcc1: (TS28, knock-in reporter) PMID:24194600
- Mat2a: (TS28, knock-in reporter) PMID:24194600
- Rtkn: (TS28, RT-PCR)
- Bbox1: (TS28, knock-in reporter) PMID:24194600
- Liat1: (TS28, knock-in reporter) PMID:24194600
- Hoxd9 (homeobox D9): (TS28, RT-PCR)
- Asic4: (TS28, knock-in reporter) PMID:24194600
- Pml: (TS28, RT-PCR)
- Scg3 (secretogranin III): (TS28, RT-PCR)
- Dmap1: (TS28, knock-in reporter) PMID:24194600
- B3gnt7: (TS28, knock-in reporter) PMID:24194600
- Pde1c: (TS28, RT-PCR)
- Lep: (TS28, RT-PCR)
- Itga8: (TS28, knock-in reporter) PMID:24194600
- Slc6a9: (TS28, RT-PCR)
- Rnf13: (TS28, knock-in reporter) PMID:24194600
- Hmbs: (TS28, knock-in reporter) PMID:24194600
- Thsd1 (thrombospondin, type I, domain 1): (TS28, knock-in reporter) PMID:24194600
- Il2rg: (TS28, RT-PCR)
- Rtn4r (reticulon 4 receptor): (TS28, knock-in reporter) PMID:24194600
- Apom: (TS28, knock-in reporter) PMID:24194600
- Dram1: (TS28, knock-in reporter) PMID:24194600
- Lrrc8a: (TS28, knock-in reporter) PMID:24194600
- Ube2m: (TS28, knock-in reporter) PMID:24194600
- Vegfa: (TS28, RT-PCR)
- Rbp4: (TS28, knock-in reporter) PMID:24194600
- Ecscr (endothelial cell surface expressed chemotaxis and apoptosis regulator): (TS28, knock-in reporter) PMID:24194600
- Etfbkmt: (TS28, knock-in reporter) PMID:24194600
- Ube2o: (TS28, knock-in reporter) PMID:24194600
- Rabac1: (TS28, knock-in reporter) PMID:24194600
- Gabrq: (TS28, RT-PCR)
- Slc6a13: (TS28, RT-PCR)
- Pou5f1: (TS26, RT-PCR) PMID:26934381
- Grin2b: (TS28, RT-PCR); (TS28, knock-in reporter) PMID:24194600
- Igf2r: (TS28, RT-PCR)
- Atf6b: (TS28, knock-in reporter) PMID:24194600
- Ak2 (adenylate kinase 2): (TS28, RT-PCR)
- Sesn1: (TS28, knock-in reporter) PMID:24194600
- Fzd10: (TS28, RT-PCR)
- Dnah5: (TS28, knock-in reporter) PMID:24194600
- Septin5: (TS28, knock-in reporter) PMID:24194600
- Adgrv1: (TS28, knock-in reporter) PMID:24194600
- Kiss1r: (TS28, knock-in reporter) PMID:24194600
- Twsg1: (TS28, RT-PCR)
- Gpx7: (TS28, knock-in reporter) PMID:24194600
- Ckb: (TS28, knock-in reporter) PMID:24194600
- Cdca5: (TS28, knock-in reporter) PMID:24194600
- Ccr4: (TS28, RT-PCR)
- Bcl6: (TS28, RT-PCR)
- Kntc1: (TS28, knock-in reporter) PMID:24194600
- Lyn: (TS28, RT-PCR)
- Fosl1: (TS26, RT-PCR) PMID:26934381
- Ccl8 (C-C motif chemokine ligand 8): (TS28, knock-in reporter) PMID:24194600
- Bltp1: (TS28, knock-in reporter) PMID:24194600
- Tlr4: (TS28, knock-in reporter) PMID:24194600
- Sox4: (TS28, RT-PCR)
- Mbd6: (TS28, knock-in reporter) PMID:24194600
- Hsf1: (TS28, knock-in reporter) PMID:24194600
- Slc35b4 (solute carrier family 35, member B4): (TS28, knock-in reporter) PMID:24194600
- Sumf1: (TS28, knock-in reporter) PMID:24194600
- Bcar1: (TS28, RT-PCR)
- Aurka: (TS28, knock-in reporter) PMID:24194600
- Paqr7: (TS28, knock-in reporter) PMID:24194600
- Gjb3: (TS28, knock-in reporter) PMID:24194600
- Adora2b: (TS28, knock-in reporter) PMID:24194600; (TS28, RT-PCR)
- Usp17la (ubiquitin specific peptidase 17-like A): (TS28, RT-PCR)
- Tmem14a: (TS28, knock-in reporter) PMID:24194600
- Ptger1: (TS28, RT-PCR)
- Gpr63: (TS28, knock-in reporter) PMID:24194600
- Sh2d7: (TS28, knock-in reporter) PMID:24194600
- Kpna2: (TS28, RNA in situ); (TS28, RT-PCR)
- Lrp1: (TS28, knock-in reporter) PMID:24194600
- Sohlh2: (TS28, RT-PCR) PMID:22805237
- Ntrk2: (TS27, western) PMID:10491653; (TS27, immunohistochemistry) PMID:10491653
- Htr2a: (TS28, RT-PCR)
- Thra: (TS28, knock-in reporter) PMID:24194600
- Snai2: (TS28, knock-in reporter) PMID:24194600
- Cldn18: (TS28, knock-in reporter) PMID:24194600
- Odf2: (TS28, RT-PCR) PMID:17078042
- Crip1: (TS28, RT-PCR)
- Igf2bp1: (TS24, RNA in situ)
- Lvrn: (TS28, RT-PCR) PMID:30745494
- Hbq1a: (TS28, knock-in reporter) PMID:24194600
- Tnf: (TS28, RT-PCR)

Further genes annotated to more specific terms (49):
Rbp7, Ucp3, Ctsk, Rbpms, Nkx1-2, Pam16, Ntf5, C1qtnf9, Fgf21, Lipg, Gbx1, Prrx2, Pdgfra, Dkc1, Dstn, Cebpa, Fto, Noc4l, Emx2, Pkd1, Atp6v1b1, Aspm, Rpgrip1l, Dmbx1, Rbp1,
Igf2bp2, Rbpms2, Scd1, BC106175, Fasn, Zfp106, Tspo, Pdzk1, Fabp4, Srebf1, Cfd, Mki67, Vstm2a, Ppargc1a, Zfp185, Arl13b, Pparg, Brd2, Cyp17a1, Sncg, Ucp2, Tfe3, Fscb, Gaa

Identifier: EMAPA:19290
Parent terms: is a male reproductive gland or organ; part of male reproductive system
Child terms with annotated genes: caput epididymis (15); cauda epididymis (12); corpus epididymis (10); epithelium of epididymis (33); muscle layer of epididymis (6); vasculature of epididymis (1); developing vasculature system of epididymis (1); epididymal fat pad (36)
